Organism: Homo sapiens
Source: Harmonizome dataset Kinase Library Serine Threonine Kinome Atlas
Set type: kinase
Association: substrate-kinase associations from high-thorughput phosphoproteomics data
Measurement: protein phosphorylation by PSPA

Genes (100):
- NAPG (NSF attachment protein gamma)
- MAP7D3 (MAP7 domain containing 3)
- RPTOR (regulatory associated protein of MTOR complex 1)
- SUV39H1 (SUV39H1 histone lysine methyltransferase)
- TRIM13 (tripartite motif containing 13)
- MADD (MAP kinase activating death domain)
- CHAMP1 (chromosome alignment maintaining phosphoprotein 1)
- CEP68 (centrosomal protein 68)
- SACK1G (scaffolding CK1 anchoring protein G)
- ZCCHC8 (zinc finger CCHC-type containing 8)
- FNBP1 (formin binding protein 1)
- MICALL1 (MICAL like 1)
- IQCE (IQ motif containing E)
- MCM9 (minichromosome maintenance 9 homologous recombination repair factor)
- HASPIN (histone H3 associated protein kinase)
- RGL3 (ral guanine nucleotide dissociation stimulator like 3)
- CRY2 (cryptochrome circadian regulator 2)
- ANKRD34A (ankyrin repeat domain 34A)
- ARHGEF18 (Rho/Rac guanine nucleotide exchange factor 18)
- SNTB1 (syntrophin beta 1)
- TNIP1 (TNFAIP3 interacting protein 1)
- KMT2B (lysine methyltransferase 2B)
- ARHGAP39 (Rho GTPase activating protein 39)
- CACNA1H (calcium voltage-gated channel subunit alpha1 H)
- BBC3 (BCL2 binding component 3)
- PLEKHG2 (pleckstrin homology and RhoGEF domain containing G2)
- WIPF3 (WAS/WASL interacting protein family member 3)
- TRIP10 (thyroid hormone receptor interactor 10)
- BEST3 (bestrophin 3)
- STRN4 (striatin 4)
- HSPA12B (heat shock protein family A (Hsp70) member 12B)
- SRP72 (signal recognition particle 72)
- ZNF608 (zinc finger protein 608)
- CCNL1 (cyclin L1)
- RBL1 (RB transcriptional corepressor like 1)
- PHIP (PHIP subunit of CUL4-Ring ligase complex)
- PHLDB1 (pleckstrin homology like domain family B member 1)
- PRR14 (proline rich 14)
- PRR12 (proline rich 12)
- PLEKHG5 (pleckstrin homology and RhoGEF domain containing G5)
- FOXQ1 (forkhead box Q1)
- TANC2 (tetratricopeptide repeat, ankyrin repeat and coiled-coil containing 2)
- AHNAK (AHNAK nucleoprotein)
- LRFN4 (leucine rich repeat and fibronectin type III domain containing 4)
- CDC6 (cell division cycle 6)
- CLIP3 (CAP-Gly domain containing linker protein 3)
- RERE (arginine-glutamic acid dipeptide repeats)
- FLJ22184
- NAV1 (neuron navigator 1)
- C6orf47 (chromosome 6 open reading frame 47)
- COL14A1 (collagen type XIV alpha 1 chain)
- CEBPE (CCAAT enhancer binding protein epsilon)
- MAP3K11 (mitogen-activated protein kinase kinase kinase 11)
- ZC3H13 (zinc finger CCCH-type containing 13)
- AKIRIN2 (akirin 2)
- AKIRIN1 (akirin 1)
- SRRM1 (serine and arginine repetitive matrix 1)
- SRRM2 (serine/arginine repetitive matrix 2)
- SCAF11 (SR-related CTD associated factor 11)
- PALMD (palmdelphin)
- COIL (coilin)
- SRCAP (Snf2 related CREBBP activator protein)
- POM121 (POM121 transmembrane nucleoporin)
- GOLM2 (golgi membrane protein 2)
- KLHDC4 (kelch domain containing 4)
- KCTD14 (potassium channel tetramerization domain containing 14)
- SMARCC2 (SWI/SNF related BAF chromatin remodeling complex subunit C2)
- MTX1 (metaxin 1)
- PHF20 (PHD finger protein 20)
- UBAC1 (UBA domain containing 1)
- ZNF598 (zinc finger protein 598, E3 ubiquitin ligase)
- PRAG1 (PEAK1 related, kinase-activating pseudokinase 1)
- CCDC74B (coiled-coil domain containing 74B)
- CNOT12 (CCR4-NOT transcription complex subunit 12)
- NFATC2IP (nuclear factor of activated T cells 2 interacting protein)
- ACVR2A (activin A receptor type 2A)
- MAST4 (microtubule associated serine/threonine kinase family member 4)
- CCDC86 (coiled-coil domain containing 86)
- MYO9B (myosin IXB)
- KANSL1 (KAT8 regulatory NSL complex subunit 1)
- ZNF268 (zinc finger protein 268)
- FAM110B (family with sequence similarity 110 member B)
- GORASP1 (golgi reassembly stacking protein 1)
- PPRC1 (PPARG related coactivator 1)
- WIZ (WIZ zinc finger)
- REPIN1 (replication initiator 1)
- MAST3 (microtubule associated serine/threonine kinase 3)
- MAST2 (microtubule associated serine/threonine kinase 2)
- MAST1 (microtubule associated serine/threonine kinase 1)
- PTPN3 (protein tyrosine phosphatase non-receptor type 3)
- LIG3 (DNA ligase 3)
- TAF4 (TATA-box binding protein associated factor 4)
- KANK1 (KN motif and ankyrin repeat domains 1)
- TMIGD2 (transmembrane and immunoglobulin domain containing 2)
- TNRC18 (trinucleotide repeat containing 18)
- CCDC28B (coiled-coil domain containing 28B)
- ZC3H3 (zinc finger CCCH-type containing 3)
- ITPKB (inositol-trisphosphate 3-kinase B)
- CCDC74A (coiled-coil domain containing 74A)
- SPEG (striated muscle enriched protein kinase)

Gene set: CDK16
cyclin-dependent kinase 16. The protein encoded by this gene belongs to the cdc2/cdkx subfamily of the ser/thr family of protein kinases. It may play a role in signal transduction cascades in terminally differentiated cells; in exocytosis; and in transport of secretory cargo from the endoplasmic reticulum. This gene is thought to escape X inactivation. Alternative splicing results in multiple transcript variants encoding different isoforms. [provided by RefSeq, Dec 2009] (NCBI Entrez Gene Database, 5127)
